# Parkinsonism with favorable response to dopaminergic medication

Organism: Homo sapiens
Source: DisGeNET, all sources
Class: Finding

Score 0.1 to 0.3 (21):
- EIF4G1 (eukaryotic translation initiation factor 4 gamma 1)
- GBA1 (glucosylceramidase beta 1)
- GCH1 (GTP cyclohydrolase 1)
- MAPT (microtubule associated protein tau)
- POLG (DNA polymerase gamma, catalytic subunit)
- SNCA (synuclein alpha)
- TAF1 (TATA-box binding protein associated factor 1)
- TH (tyrosine hydroxylase)
- TK2 (thymidine kinase 2)
- PLA2G6 (phospholipase A2 group VI)
- PDE10A (phosphodiesterase 10A)
- PARK7 (Parkinsonism associated deglycase)
- DNAJC13 (DnaJ heat shock protein family (Hsp40) member C13)
- ATP13A2 (ATPase cation transporting 13A2)
- FBXO7 (F-box protein 7)
- GIGYF2 (GRB10 interacting GYF protein 2)
- HTRA2 (HtrA serine peptidase 2)
- VPS35 (VPS35 retromer complex component)
- UBA5 (ubiquitin like modifier activating enzyme 5)
- LRRK2 (leucine rich repeat kinase 2)
- NPHP3-ACAD11 (NPHP3-ACAD11 readthrough (NMD candidate))

UMLS: C1846868
